Organism: Schizosaccharomyces pombe
Source: Gene Ontology annotations
Aspect: biological process
Evidence codes: IBA biological aspect of ancestor

Genes annotated directly (2):
- shm2 (serine hydroxymethyltransferase Shm2): involved in, IBA
- shm1 (serine hydroxymethyltransferase): involved in, IBA

Further genes annotated to more specific terms (11):
- abz1 (para-aminobenzoate synthase)
- abz2 (4-amino-4-deoxychorismate lyase)
- ade9 (trifunctional formate-tetrahydrofolate ligase/methenyltetrahydrofolate cyclohydrolase/methylenetetrahydrofolate dehydrogenase)
- dfr1 (dihydrofolate reductase/ lysophospholipase fusion protein Dfr1)
- fau1 (5-formyltetrahydrofolate cyclo-ligase)
- fol1 (dihydropteroate synthase)
- fol2 (GTP cyclohydrolase)
- met11 (methylenetetrahydrofolate reductase Met11)
- met9 (methylenetetrahydrofolate reductase Met9)
- mtd1 (methylenetetrahydrofolate reductase)
- thf1 (C1-5,6,7,8-tetrahydrofolate (THF) synthase, trifunctional enzyme Thf1)

GO term: tetrahydrofolate metabolic process
The chemical reactions and pathways involving tetrahydrofolate, 5,6,7,8-tetrahydrofolic acid, a folate derivative bearing additional hydrogens on the pterin group.
Identifier: GO:0046653
Synonyms: tetrahydrofolate metabolism
Parent terms: is a folic acid-containing compound metabolic process
Child terms with annotated genes: 10-formyltetrahydrofolate metabolic process (2); tetrahydrofolate biosynthetic process (13)
